Gene set: G-protein coupled peptide receptor activity (GO:0008528)
Species: Caenorhabditis elegans
Database: WormEnrichr library GO Molecular Function AutoRIF
Set type: genes linked to the term through PubMed papers that mention both

Genes (23):
- seb-3 (G_PROTEIN_RECEP_F2_4 domain-containing protein)
- nlp-31 (QWGYGGY-amide)
- flp-18 (SVPGVLRF-amide 3)
- daf-16 (Forkhead box protein O)
- npr-1 (Neuropeptide receptor npr-1)
- kin-1 (cAMP-dependent protein kinase catalytic subunit)
- sem-5 (Sex muscle abnormal protein 5)
- F46C5.9 (WD_REPEATS_REGION domain-containing protein)
- tax-2 (Cyclic nucleotide-binding domain-containing protein)
- lat-1 (Latrophilin-like protein 1)
- unc-2 (Voltage-dependent calcium channel type A subunit alpha-1)
- rgs-8.2 (RGS domain-containing protein)
- glr-1 (Glutamate receptor 1)
- frpr-3 (G-protein coupled receptors family 1 profile domain-containing protein)
- tax-4 (Cyclic nucleotide-gated channel)
- nlp-29 (QWGYGGY-amide)
- egl-19 (Voltage-dependent L-type calcium channel subunit alpha)
- flp-21 (GLGPRPLRF-amide)
- npr-9 (Galanin-like G-protein coupled receptor npr-9)
- npr-5 (G-protein coupled receptors family 1 profile domain-containing protein)
- rab-1 (RAB family)
- tir-1 (ADP-ribosyl cyclase/cyclic ADP-ribose hydrolase;NAD(+) hydrolase tir-1;Sterile alpha and TIR motif-containing protein 1)
- sos-1 (Son of sevenless homolog)
